GO term: positive regulation of meiotic DNA double-strand break formation involved in reciprocal meiotic recombination
Species: Schizosaccharomyces pombe
Database: Gene Ontology annotations
Description: Any process that activates or increases the frequency, rate or extent of meiotic DNA double-strand break formation involved in reciprocal meiotic recombination.
Identifier: GO:1905263
Synonyms: up regulation of meiotic DNA double-strand break formation involved in reciprocal meiotic recombination; up-regulation of meiotic DNA double-strand break formation involved in reciprocal meiotic recombination; upregulation of meiotic DNA double-strand break formation involved in reciprocal meiotic recombination
Parent terms: is a positive regulation of meiotic DNA double-strand break formation; is a regulation of meiotic DNA double-strand break formation involved in reciprocal meiotic recombination
Regulates: positively regulates meiotic DNA double-strand break formation involved in reciprocal meiotic recombination
Aspect: biological process
Evidence codes: IMP mutant phenotype

Genes annotated directly (2):
- cdc2 (cyclin-dependent protein kinase Cdk1/Cdc2): involved in, IMP PMID:30640914
- crs1 (cyclin Crs1): involved in, IMP PMID:30640914
